# negative regulation of blood vessel branching

Organism: Homo sapiens
Source: Gene Ontology annotations
Aspect: biological process
Evidence codes: IMP mutant phenotype

Any process that stops, prevents or reduces the frequency, rate or extent of blood vessel branching.

Genes annotated directly (1):
- CTNND1 (catenin delta 1): involved in, IMP PMID:20123964

Identifier: GO:1905554
Synonyms: down regulation of branching involved in blood vessel morphogenesis; down regulation of patterning of blood vessels; down-regulation of branching involved in blood vessel morphogenesis; down-regulation of patterning of blood vessels; downregulation of branching involved in blood vessel morphogenesis; downregulation of patterning of blood vessels
Parent terms: is a negative regulation of angiogenesis; is a negative regulation of morphogenesis of an epithelium; is a regulation of blood vessel branching
Regulates: negatively regulates branching involved in blood vessel morphogenesis
